GMP binding
Mus musculus, Gene Ontology annotations

Binding to GMP, guanosine monophosphate.

Identifier: GO:0019002
Parent terms: is a guanyl ribonucleotide binding; is a anion binding
Aspect: molecular function
Evidence codes: IDA direct assay; IEA electronic annotation; ISO sequence orthology; ISS sequence or structural similarity

Genes annotated directly (4):
- Gbp2b (guanylate binding protein 2b): enables, IDA PMID:3927587
- Kras (Kras proto-oncogene, GTPase): enables, ISO
- Mpped2 (metallophosphoesterase domain containing 2): enables, ISS; ISO; IEA
- Rab26 (RAB26, member RAS oncogene family): enables, ISS; IEA; ISO
